Organism: Homo sapiens
Source: Human Phenotype Ontology gene annotations

Genes with this phenotype in their diseases (3):
- SMAD2 (SMAD family member 2): congenital heart defects, multiple types, 8, with or without heterotaxy (OMIM:619657, 1/4)
- DAND5 (DAN domain BMP antagonist family member 5): visceral heterotaxy 13 (OMIM:621079, 1/1)
- ZIC3 (Zic family zinc finger 3): VACTERL association, X-linked, with or without hydrocephalus (OMIM:314390)

Further genes annotated to more specific terms (7):
- NODAL (nodal growth differentiation factor)
- CIROZ (ciliated left-right organizer protein containing ZP-N domains)
- SOX17 (SRY-box transcription factor 17)
- GDF1 (growth differentiation factor 1)
- CFC1 (cryptic, EGF-CFC family member 1)
- CIROP (ciliated left-right organizer metallopeptidase)
- DNAH9 (dynein axonemal heavy chain 9)

Phenotype: Isomerism
Isomerism in the context of the congenitally malformed heart is defined as a situation where some paired structures on opposite sides of the left-right axis of the body are, in morphologic terms, symmetrical mirror images of each other.
Identifier: HP:0031853
Parent terms: is a Heterotaxy
Child terms with annotated genes: Bronchial isomerism (1); Left Isomerism (5); Right isomerism (4)
